Disease: hypotrichosis 1
Species: Saccharomyces cerevisiae S288C
Database: Alliance of Genome Resources disease annotations
Description: A hypotrichosis that has material basis in a autosomal dominant mutation of the APCDD1 gene on chromosome 18p11.22.
Identifier: DOID:0110698
Synonyms: APCDD1-RELATED CONDITION; hereditary generalized hypotrichosis simplex; hereditary generelized hypotrichosis simplex; hereditary hypotrichosis simplex; HHS; HTS
Parent terms: is a autosomal dominant disease; is a hypotrichosis
Evidence codes: IEA electronic annotation

Associated genes (1):
- SME1 (mRNA splicing protein SME1): implicated via orthology, IEA based on SNRPE (Hsa)
